Organism: Mus musculus
Source: Gene Ontology annotations
Aspect: biological process
Evidence codes: IMP mutant phenotype

Genes annotated directly (1):
- Ascl3 (achaete-scute family bHLH transcription factor 3): involved in, IMP (occurs in olfactory epithelium) PMID:27910949

GO term: sensory epithelium regeneration
The regrowth of a sensory epithelium following its loss or destruction.
Identifier: GO:0070654
Parent terms: is a epithelium regeneration
